ZNF75D human tf ARCHS4 coexpression
Homo sapiens, Enrichr library ARCHS4 TFs Coexp

Set type: genes whose expression correlates most with the named gene across public RNA-seq samples
Resource: http://amp.pharm.mssm.edu/archs4

Genes (299):
RPL21P54, TRBV5-4, ESYT3, MRGBP, RP11-434D12.1, GPRASP2, HNRNPA1P58, RP11-415K20.1, KAT8, AP000436.4, MOGAT1, DOCK2, PSMD12P1, SP3, BLTP1, TRAPPC10, WWP2, DTX3L, TEX10, USP38, RP1-128O3.6, RP11-1084J3.3, RP11-490K7.1, MINDY3, MED13L,
NBPF15, CEACAMP3, SPATA13, SMG1, EEF1A1P36, RIMKLBP1, DENND4C, PARP14, RGS9BP, RP11-393I2.2, TRBV14, RBL2, TBC1D20, SAMD9, GIMAP6, SNAPC1, ERBIN, RP11-686G8.1, GIMAP5, CTD-2370N5.3, DMXL1, SINHCAFP1, GPBP1L1, MRPS31P2, RPS15P9,
SPG11, RALGAPB, CHORDC2P, ABC13-47656900H15.1, RNF169, MBNL1, ADGRE4P, ASB7, TMEM14DP, SLC12A6, MIA3, RP11-494K3.2, ATP5F1CP1, RP5-1047A19.6, PABPC1P2, ABCE1, DYNLL1P7, DDX17, SOCS6, IGHV3-62, PDK4, GALNT3, ARMC10P1, TRAV41, GAPDHP32,
SEC23IP, SPOP, ATP11B, PARP4, NOD2, UTRN, NFXL1, RPSAP16, ZNF510, SEMA4D, AKAP13, TRBV26OR9-2, VWC2, MCTP2, FRYL, ANKRD49, RNF149, PTPRC, ARL4AP1, IGIP, RPL7AP15, EEIG2, BTN3A3, OTUD4, BUB3P1,
MAP3K1, AP1B1P1, ATG2B, OGT, HSPA8, KIAA0586, ADSL, RP11-465B22.3, RP11-20I20.1, CPLX4, SETX, AC009506.2, NR3C1, KIR2DS2, CYLD, RP11-385D13.1, B2M, RP11-1036F1.1, TNFRSF9, USP15, TIGIT, DOP1A, SMG1P1, RIF1, ZNF663P,
BTF3P7, RP3-412A9.15, ZNF317, SKIC3, CEP85L, MCPH1, KDM7A, LRBA, RP11-327P2.7, USP12, MTCO2P27, SDCBPP3, ASXL2, IFI16, ACSL4, RP11-397P13.7, PTBP1P, CTB-133G6.1, IFNG, ZNF625-ZNF20, RP11-488L18.1, TRBJ1-6, KLRA1P, CFLAR, GPR135,
SDAD1P2, XCL2, RICTOR, RP11-723O4.3, GPRIN2, ACTG1P11, SCGB2B2, PTPRJ, RP11-382A20.1, ARHGAP30, KCNMB3, RPL7P54, SIK3, NOTCH2, TBC1D10C, TNKS2, RBM23, MACF1, ARFGEF2, RIOK2, DDX3X, CTC-559E9.6, RP4-781L3.1, NCOA2, RP11-81A22.5,
GPR171, JAK1, RASSF5, MRPS6P2, VPS13B, RP5-1142J19.2, SSH2, TLR1, RP11-490G8.1, ANKRD44, AC017035.2, DUX4L9, RP11-1099M24.8, RPL7P25, APOL6, HCLS1, ADCY7, TAB2, TRAV8-1, DNAJC13, RESF1, ARHGAP24, CLK4, IQGAP1, LNPEP,
LATS1, TRBV5-5, ZBED2, IGF2R, LRRK2, SBDSP1, CASP8, KIR3DS1, YPEL2, RGS17, GVINP1, SMCHD1, FBXL3, LIMS3, RP11-432B6.1, PPIAL4E, PREX1, STK4, ATM, RIPOR2, RP11-342L8.2, ZC3H12D, JAK3, SORL1, NBPF12,
SLC71A2, PPIAP25, RNGTT, AC074121.4, EIF2AK2, CMA1, PRSS33, PDCL2, DOCK8, CACYBPP1, RP11-689J19.1, CCT6P2, RP11-275F13.3, HNRNPA1P11, LYST, NADSYN1, ITSN2, ATP10A, DPYD, ZNF468, SP2, ACAP2, PTMAP8, NDUFAF4P4, ELF1,
ACTG1P2, AC002400.1, HMGB1P17, IPO7P1, CD96, SAMHD1, RPL29P3, SLC2A3P2, ACTBP9, NPM1P10, BX842568.2, ALG1L9P, NLRC4, EVI2B, SMARCA2, TRANK1, CXCL13, FGL2, EIF4ENIF1, AP000619.5, RP11-33E24.3, ETS1, ZNF217, EEF1A1P21, DYNC1I2P1,
AC013264.1, CCND2P1, MCL1, ZNF101, UBR2, TRBV23-1, UHMK1, WIPF1, DOCK11, ECD, PSME1, CLK1, CRTAM, KCTD18, RP11-107K17.2, CPSF2, PDS5B, DDX60L, OR52K3P, ADD3, RPL30P5, VPS13D, AP002884.2, WASHC4
